Organism: Mus musculus
Source: Gene Ontology annotations
Aspect: cellular component
Evidence codes: IBA biological aspect of ancestor; IDA direct assay; IEA electronic annotation; IPI physical interaction; ISO sequence orthology

Genes annotated directly (4):
- Cecr2 (CECR2, histone acetyl-lysine reader): part of, IDA PMID:34197713; IPI PMID:34197713; IEA; ISO; 1 more
- Luzp1 (leucine zipper protein 1): part of, IDA PMID:34197713
- Smarca1 (SNF2 related chromatin remodeling ATPase 1): part of, IDA PMID:34197713; IPI PMID:34197713; ISO; IEA
- Smarca5 (SNF2 related chromatin remodeling ATPase 5): part of, IDA PMID:34197713; IPI PMID:34197713; IEA

GO term: CERF complex
An ISWI complex that contains an ATPase subunit of the ISWI family (specifically SNF2L in mammals, which contain two ISWI homologs) and a CECR2 homolog. In mammals, CERF is involved in regulation of transcription from RNA polymerase II promoters.
Identifier: GO:0090537
Parent terms: is a ISWI-type complex
